Organism: Homo sapiens
Source: MSigDB C2, Enrichment Map gene sets

Genes (11):
BAD, CHRNB1, CHRNG, FASLG, FOXO3, MUSK, PIK3CA, PIK3R1, PTK2B, RAPSN, TERT

Pathway: BIOCARTA_ACH_PATHWAY
